Organism: Homo sapiens
Source: Human Protein Atlas

Genes (129):
- ABCB9 (ATP binding cassette subfamily B member 9)
- AC141272.1
- AC233755.2
- ALDH1L2 (aldehyde dehydrogenase 1 family member L2)
- ALG14 (ALG14 UDP-N-acetylglucosaminyltransferase subunit)
- ATP13A1 (ATPase 13A1)
- BCL2L11 (BCL2 like 11)
- BMP8B (bone morphogenetic protein 8b)
- CASP3 (caspase 3)
- CCND2 (cyclin D2)
- CD38 (CD38 molecule)
- CEP128 (centrosomal protein 128)
- CHAC2 (ChaC glutathione specific gamma-glutamylcyclotransferase 2)
- CHST2 (carbohydrate sulfotransferase 2)
- CLPTM1L (CLPTM1 like)
- COX18 (cytochrome c oxidase assembly factor COX18)
- CREB3L2 (cAMP responsive element binding protein 3 like 2)
- DCPS (decapping enzyme, scavenger)
- DERL1 (derlin 1)
- EAF2 (ELL associated factor 2)
- EHMT1 (euchromatic histone lysine methyltransferase 1)
- EIF2AK4 (eukaryotic translation initiation factor 2 alpha kinase 4)
- ERLEC1 (endoplasmic reticulum lectin 1)
- FBH1 (F-box DNA helicase 1)
- FBXW7 (F-box and WD repeat domain containing 7)
- FCRL5 (Fc receptor like 5)
- GAB1 (GRB2 associated binding protein 1)
- GLCCI1 (glucocorticoid induced 1)
- GTF2A1 (general transcription factor IIA subunit 1)
- HDLBP (high density lipoprotein binding protein)
- HIPK2 (homeodomain interacting protein kinase 2)
- HSP90B1 (heat shock protein 90 beta family member 1)
- IGHD (immunoglobulin heavy constant delta)
- IGHG2 (immunoglobulin heavy constant gamma 2 (G2m marker))
- IGHG4 (immunoglobulin heavy constant gamma 4 (G4m marker))
- IGHV1-18 (immunoglobulin heavy variable 1-18)
- IGHV1-45 (immunoglobulin heavy variable 1-45)
- IGHV1-69-2 (immunoglobulin heavy variable 1-69-2)
- IGHV1OR21-1 (immunoglobulin heavy variable 1/OR21-1 (non-functional))
- IGHV2-70 (immunoglobulin heavy variable 2-70)
- IGHV2-70D (immunoglobulin heavy variable 2-70D)
- IGHV3-33 (immunoglobulin heavy variable 3-33)
- IGHV3-48 (immunoglobulin heavy variable 3-48)
- IGHV3-53 (immunoglobulin heavy variable 3-53)
- IGHV3-64D (immunoglobulin heavy variable 3-64D)
- IGHV3-72 (immunoglobulin heavy variable 3-72)
- IGHV3-74 (immunoglobulin heavy variable 3-74)
- IGHV3OR16-13 (immunoglobulin heavy variable 3/OR16-13 (non-functional))
- IGHV3OR16-17 (immunoglobulin heavy variable 3/OR16-17 (non-functional))
- IGHV3OR16-8 (immunoglobulin heavy variable 3/OR16-8 (non-functional))
- IGHV4-30-2 (immunoglobulin heavy variable 4-30-2)
- IGHV5-10-1 (immunoglobulin heavy variable 5-10-1)
- IGHV6-1 (immunoglobulin heavy variable 6-1)
- IGHV7-81 (immunoglobulin heavy variable 7-81 (non-functional))
- IGKV1-8 (immunoglobulin kappa variable 1-8)
- IGKV1D-13 (immunoglobulin kappa variable 1D-13)
- IGKV1D-16 (immunoglobulin kappa variable 1D-16)
- IGKV1D-17 (immunoglobulin kappa variable 1D-17)
- IGKV1D-33 (immunoglobulin kappa variable 1D-33)
- IGKV1D-39 (immunoglobulin kappa variable 1D-39)
- IGKV1D-42 (immunoglobulin kappa variable 1D-42 (non-functional))
- IGKV1D-8 (immunoglobulin kappa variable 1D-8)
- IGKV1OR2-108 (immunoglobulin kappa variable 1/OR2-108 (non-functional))
- IGKV2-24 (immunoglobulin kappa variable 2-24)
- IGKV2D-24 (immunoglobulin kappa variable 2D-24 (non-functional))
- IGKV2D-30 (immunoglobulin kappa variable 2D-30)
- IGKV3D-11 (immunoglobulin kappa variable 3D-11)
- IGKV3D-15 (immunoglobulin kappa variable 3D-15)
- IGKV6-21 (immunoglobulin kappa variable 6-21 (non-functional))
- IGKV6D-41 (immunoglobulin kappa variable 6D-41 (non-functional))
- IGLV1-47 (immunoglobulin lambda variable 1-47)
- IGLV10-54 (immunoglobulin lambda variable 10-54)
- IGLV3-1 (immunoglobulin lambda variable 3-1)
- IGLV3-10 (immunoglobulin lambda variable 3-10)
- IGLV3-12 (immunoglobulin lambda variable 3-12)
- IGLV3-16 (immunoglobulin lambda variable 3-16)
- IGLV3-21 (immunoglobulin lambda variable 3-21)
- IGLV3-22 (immunoglobulin lambda variable 3-22)
- IGLV4-3 (immunoglobulin lambda variable 4-3)
- IGLV4-60 (immunoglobulin lambda variable 4-60)
- IGLV7-46 (immunoglobulin lambda variable 7-46)
- IGLV8-61 (immunoglobulin lambda variable 8-61)
- ISG20 (interferon stimulated exonuclease gene 20)
- LMAN1 (lectin, mannose binding 1)
- MBNL2 (muscleblind like splicing regulator 2)
- MIXL1 (Mix paired-like homeobox)
- MTDH (metadherin)
- MZB1 (marginal zone B and B1 cell specific protein)
- NDUFAF6 (NADH:ubiquinone oxidoreductase complex assembly factor 6)
- NME1 (NME/NM23 nucleoside diphosphate kinase 1)
- NPIPB2 (nuclear pore complex interacting protein family member B2)
- NUGGC (nuclear GTPase, germinal center associated)
- NXPE3 (neurexophilin and PC-esterase domain family member 3)
- OR4C6 (olfactory receptor family 4 subfamily C member 6)
- OVOL3 (ovo like zinc finger 3)
- PFAS (phosphoribosylformylglycinamidine synthase)
- PIN4 (peptidylprolyl cis/trans isomerase, NIMA-interacting 4)
- PNOC (prepronociceptin)
- POLR1E (RNA polymerase I subunit E)
- POU2AF1 (POU class 2 homeobox associating factor 1)
- PRDM15 (PR/SET domain 15)
- PRDX4 (peroxiredoxin 4)
- PTPN2 (protein tyrosine phosphatase non-receptor type 2)
- RAPGEF1 (Rap guanine nucleotide exchange factor 1)
- SCGB1D1 (secretoglobin family 1D member 1)
- SEC11C (SEC11 homolog C, signal peptidase complex subunit)
- SLAMF7 (SLAM family member 7)
- SLC2A7 (solute carrier family 2 member 7)
- SMIM20 (small integral membrane protein 20)
- SMPD4 (sphingomyelin phosphodiesterase 4)
- SPAG4 (sperm associated antigen 4)
- SPATS2 (spermatogenesis associated serine rich 2)
- SPCS3 (signal peptidase complex subunit 3)
- SRM (spermidine synthase)
- STARD5 (StAR related lipid transfer domain containing 5)
- SUB1 (SUB1 regulator of transcription)
- SYVN1 (synoviolin 1)
- TCEANC (transcription elongation factor A N-terminal and central domain containing)
- TIMCC (TIM double twin CX3C motif chaperone)
- TOR3A (torsin family 3 member A)
- TP53INP1 (tumor protein p53 inducible nuclear protein 1)
- TRAM2 (translocation associated membrane protein 2)
- TXNDC11 (thioredoxin domain containing 11)
- USP48 (ubiquitin specific peptidase 48)
- WNT5B (Wnt family member 5B)
- XBP1 (X-box binding protein 1)
- ZBP1 (Z-DNA binding protein 1)
- ZBTB38 (zinc finger and BTB domain containing 38)
- ZNF215 (zinc finger protein 215)

Gene class: Single cell expression cluster 44: Plasma cells - Antibody production & secretion
